GO term: viral RNA genome replication
Species: Gallus gallus
Database: Gene Ontology annotations
Description: The replication of a viral RNA genome.
Identifier: GO:0039694
Parent terms: is a viral genome replication; is a RNA biosynthetic process
Aspect: biological process
Evidence codes: IEA electronic annotation

Genes annotated directly (1):
- PCBP2 (poly(rC) binding protein 2): involved in, IEA
